transcription initiation at mitochondrial promoter
Drosophila melanogaster, Gene Ontology annotations

A transcription initiation process that takes place at a promoter on the mitochondrial chromosome.

Identifier: GO:0006391
Synonyms: transcription initiation from mitochondrial promoter
Parent terms: is a mitochondrial RNA metabolic process; is a DNA-templated transcription initiation; part of mitochondrial transcription
Aspect: biological process
Evidence codes: IBA biological aspect of ancestor; ISS sequence or structural similarity

Genes annotated directly (2):
- mtTFB2 (mitochondrial transcription factor B2): involved in, ISS; IBA
- TFAM (mitochondrial transcription factor A): involved in, ISS
